# Thomsen disease

Organism: Rattus norvegicus
Source: Alliance of Genome Resources disease annotations
Evidence codes: IEA electronic annotation

A myotonia congenita that is characterized by muscle stiffness and an inability of the muscle to relax after voluntary contraction and that has material basis in heterozygous mutation in the gene encoding skeletal muscle chloride channel-1 (CLCN1) on chromosome 7q34.

Associated genes (1):
- Clcn1 (chloride voltage-gated channel 1): implicated via orthology, IEA based on CLCN1 (Hsa)

Identifier: DOID:0081336
Synonyms: congenital myotonia, autosomal dominant form; generalized myotonia of Thomsen; Myotonia Congenita, Autosomal Dominant; THD; Thomsen's Disease; Thomsen Generalized Myotonia
Parent terms: is a autosomal dominant disease; is a myotonia congenita
